Structure: afferent arteriole of maturing renal corpuscle
Species: Mus musculus
Database: Alliance of Genome Resources curated wild-type expression
Identifier: EMAPA:28230
Parent terms: part of juxtaglomerular arteriole
Aspect: anatomical structure

Genes expressed here (2):
- Depp1 (DEPP1 autophagy regulator): (TS26, RNA in situ)
- Ptp4a3 (protein tyrosine phosphatase 4a3): (TS26, RNA in situ)
